Organism: Homo sapiens
Source: Harmonizome dataset GO Biological Process Annotations 2025
Set type: biological process
Association: gene-biological process associations from curated gene annotations
Measurement: association by literature curation

Genes (35):
- TRAF3 (TNF receptor associated factor 3)
- CD36 (CD36 molecule (CD36 blood group))
- RNF135 (ring finger protein 135)
- DHX58 (DExH-box helicase 58)
- BIRC2 (baculoviral IAP repeat containing 2)
- NFE2L2 (NFE2 like bZIP transcription factor 2)
- ZMPSTE24 (zinc metallopeptidase STE24)
- CD300E (CD300e molecule)
- FCGR2B (Fc gamma receptor IIb)
- FGR (FGR proto-oncogene, Src family tyrosine kinase)
- CD300C (CD300c molecule)
- TREM2 (triggering receptor expressed on myeloid cells 2)
- PTPN22 (protein tyrosine phosphatase non-receptor type 22)
- CX3CL1 (C-X3-C motif chemokine ligand 1)
- TKFC (triokinase and FMN cyclase)
- APPL1 (adaptor protein, phosphotyrosine interacting with PH domain and leucine zipper 1)
- CD300A (CD300a molecule)
- ELMOD2 (ELMO domain containing 2)
- CD55 (CD55 molecule (Cromer blood group))
- FMNL1-AS1 (FMNL1 antisense RNA 1)
- N4BP1 (NEDD4 binding protein 1)
- LRP8 (LDL receptor related protein 8)
- BIRC3 (baculoviral IAP repeat containing 3)
- HERC5 (HECT and RLD domain containing E3 ubiquitin protein ligase 5)
- ERAP1 (endoplasmic reticulum aminopeptidase 1)
- TRIM5 (tripartite motif containing 5)
- SAMHD1 (SAM and HD domain containing deoxynucleoside triphosphate triphosphohydrolase 1)
- TIRAP (TIR domain containing adaptor protein)
- APPL2 (adaptor protein, phosphotyrosine interacting with PH domain and leucine zipper 2)
- CASP8 (caspase 8)
- GATA6 (GATA binding protein 6)
- IRF1 (interferon regulatory factor 1)
- FOXP1 (forkhead box P1)
- DAPK1 (death associated protein kinase 1)
- XIAP (X-linked inhibitor of apoptosis)

Set: regulation of response to biotic stimulus
Any process that modulates the frequency, rate, or extent of a response to biotic stimulus. (Gene Ontology, GO_0002831)
Link: http://amigo.geneontology.org/amigo/term/GO:0002831
